camp-dependent protein kinase regulator activity
Homo sapiens, Harmonizome dataset GO Molecular Function Annotations

Modulation of the activity of the enzyme cAMP-dependent protein kinase. (Gene Ontology, GO_0008603)

Link: http://amigo.geneontology.org/amigo/term/GO:0008603
Set type: molecular function
Association: gene-molecular function associations from curated gene annotations
Measurement: association by literature curation

Genes (9):
PRKAR1B, PRKAG2, RAPGEF3, PRKAR2A, CXCL10, PRKAR2B, PRKAR1A, PRKAG1, RAPGEF4
